microRNA set: fibronectin binding (GO:0001968)
Species: Mus musculus
Database: miEAA, GO Annotations indirect mature

microRNAs (108):
- mmu-let-7b-5p
- mmu-let-7e-5p
- mmu-miR-100-5p
- mmu-miR-106a-5p
- mmu-miR-1190
- mmu-miR-1195
- mmu-miR-1199-5p
- mmu-miR-122-5p
- mmu-miR-124-3p
- mmu-miR-126a-3p
- mmu-miR-132-3p
- mmu-miR-136-5p
- mmu-miR-140-5p
- mmu-miR-143-3p
- mmu-miR-146a-5p
- mmu-miR-148a-3p
- mmu-miR-148b-3p
- mmu-miR-149-5p
- mmu-miR-150-5p
- mmu-miR-152-3p
- mmu-miR-15a-5p
- mmu-miR-15b-5p
- mmu-miR-16-5p
- mmu-miR-17-3p
- mmu-miR-17-5p
- mmu-miR-181a-5p
- mmu-miR-1894-5p
- mmu-miR-1906
- mmu-miR-1907
- mmu-miR-1941-5p
- mmu-miR-195a-5p
- mmu-miR-1960
- mmu-miR-1968-5p
- mmu-miR-199a-5p
- mmu-miR-19b-3p
- mmu-miR-1b-5p
- mmu-miR-203-3p
- mmu-miR-204-5p
- mmu-miR-20a-5p
- mmu-miR-20b-5p
- mmu-miR-212-3p
- mmu-miR-212-5p
- mmu-miR-214-3p
- mmu-miR-21a-5p
- mmu-miR-223-3p
- mmu-miR-24-3p
- mmu-miR-26a-1-3p
- mmu-miR-26a-5p
- mmu-miR-297a-5p
- mmu-miR-297b-3p
- mmu-miR-29b-3p
- mmu-miR-3065-5p
- mmu-miR-3082-5p
- mmu-miR-3089-5p
- mmu-miR-3108-5p
- mmu-miR-320-3p
- mmu-miR-322-5p
- mmu-miR-329-3p
- mmu-miR-337-3p
- mmu-miR-338-5p
- mmu-miR-340-5p
- mmu-miR-342-3p
- mmu-miR-343
- mmu-miR-344d-3p
- mmu-miR-344e-3p
- mmu-miR-3473c
- mmu-miR-34b-5p
- mmu-miR-362-3p
- mmu-miR-362-5p
- mmu-miR-377-3p
- mmu-miR-381-3p
- mmu-miR-410-3p
- mmu-miR-425-5p
- mmu-miR-466a-3p
- mmu-miR-466b-3p
- mmu-miR-466c-3p
- mmu-miR-466d-3p
- mmu-miR-466e-3p
- mmu-miR-466f-3p
- mmu-miR-466i-3p
- mmu-miR-466l-3p
- mmu-miR-466m-3p
- mmu-miR-466n-3p
- mmu-miR-466o-3p
- mmu-miR-466p-3p
- mmu-miR-467f
- mmu-miR-467g
- mmu-miR-497a-5p
- mmu-miR-499-5p
- mmu-miR-501-5p
- mmu-miR-539-3p
- mmu-miR-541-5p
- mmu-miR-665-3p
- mmu-miR-669f-3p
- mmu-miR-669m-3p
- mmu-miR-677-5p
- mmu-miR-690
- mmu-miR-692
- mmu-miR-706
- mmu-miR-758-3p
- mmu-miR-761
- mmu-miR-804
- mmu-miR-876-3p
- mmu-miR-883a-5p
- mmu-miR-9-5p
- mmu-miR-93-5p
- mmu-miR-99a-5p
- mmu-miR-99b-5p
